TG(22:0/20:4(8Z,11Z,14Z,17Z)/20:2n6)
Homo sapiens, Harmonizome dataset HMDB Metabolites of Enzymes

Link: http://www.hmdb.ca/metabolites/HMDB46893
Set type: metabolite
Association: protein-metabolite associations by manual literature curation
Measurement: association by literature curation

Genes (34):
- APOA1 (apolipoprotein A1)
- APOA4 (apolipoprotein A4)
- APOA5 (apolipoprotein A5)
- APOB (apolipoprotein B)
- APOC3 (apolipoprotein C3)
- APOE (apolipoprotein E)
- CD36 (CD36 molecule (CD36 blood group))
- CEL (carboxyl ester lipase)
- CES1 (carboxylesterase 1)
- CETP (cholesteryl ester transfer protein)
- CPT1A (carnitine palmitoyltransferase 1A)
- CPT1B (carnitine palmitoyltransferase 1B)
- CPT2 (carnitine palmitoyltransferase 2)
- DGAT1 (diacylglycerol O-acyltransferase 1)
- DGAT2 (diacylglycerol O-acyltransferase 2)
- LIPA (lipase A, lysosomal acid type)
- LIPC (lipase C, hepatic type)
- LIPE (lipase E, hormone sensitive type)
- LIPF (lipase F, gastric type)
- LIPG (lipase G, endothelial type)
- LPL (lipoprotein lipase)
- MGLL (monoglyceride lipase)
- MOGAT1 (monoacylglycerol O-acyltransferase 1)
- MOGAT2 (monoacylglycerol O-acyltransferase 2)
- MOGAT3 (monoacylglycerol O-acyltransferase 3)
- MTTP (microsomal triglyceride transfer protein)
- P4HB (prolyl 4-hydroxylase subunit beta)
- PLB1 (phospholipase B1)
- PNLIP (pancreatic lipase)
- PNLIPRP1 (pancreatic lipase related protein 1)
- PNLIPRP2 (pancreatic lipase related protein 2 (gene/pseudogene))
- PNPLA3 (patatin like domain 3, 1-acylglycerol-3-phosphate O-acyltransferase)
- PNPLA4 (patatin like domain 4, phospholipase and triacylglycerol lipase)
- SLC27A1 (solute carrier family 27 member 1)
